KLF11 (KLF transcription factor 11)
Homo sapiens, ChEA3 tissue library, osteoblast

Content: genes co-expressed with the factor in samples of this tissue

Co-expressed genes (300):
NFIL3, PTGR3, KLHL29, SNX33, TSHZ1, DUSP1, ID2, MAP3K8, A4GALT, PARM1, CD81, SMARCA2, METRNL, KLF10, ERMP1, RALGDS, KLF4, CIC, DIPK2A, KLF3, CRLF1, B3GNT8, FAM13A, RNASE4, ADAMTSL4,
PTGS1, SIRPA, ANG, TSKS, RAB40A, ULK1, SLC27A3, WNT11, SLC9A9, RECK, PTPRA, SMAD9, HSD3B7, BTG1, LAMB2, RUNX1, PRDM1, GNRH1, ABCB6, RP11-903H12.5, KDM6B, GGT1, BMP6, SERPING1, ITPR1,
PHF2, MRGPRF, DENND3, HSPG2, CD55, VLDLR, PDE4A, ISLR, LMO4, ADAMTSL5, STK35, UNKL, NPR2, POGLUT3, ENKUR, TEF, MEF2D, COXFA4L2, MMP19, CREB5, NID1, TSKU, PGRMC1, ELL2, TMEM100,
TXNIP, GLIS3, PRELP, ZBTB4, NBL1, WNT9A, RUSC1, GUSB, PERP, ZFP36, CMYA5, AKR7A3, NUMBL, GRIA1, MIDN, PER1, B3GALT4, MANEAL, BCL9L, ADSS1, B4GALT4, OR1Q1, AC093838.4, MXI1, TMEM59L,
PTPRU, GFOD3P, RAB20, RP11-548N1.1, KAT6B, KBTBD2, ZCCHC24, FAM20B, DIP2A, NDRG1, CFD, KIF7, MOSMO, DLK1, LBH, AC093162.5, ELFN2, PTHLH, ZNF395, AC006978.6, PTGIS, SGCE, SKI, NFIA, MTR,
OLFM1, CAMKK1, MUC1, ZFP36L2, ASCL2, CNPY4, SFTPD, WFIKKN1, ADAMTS1, DUX4L16, CUX1, MADD, PCDH12, PLXNB1, SMAD6, SYNE3, CDON, SEMA4B, GPAM, OR1J2, CTDSP1, CLU, ZFTA, NXPH4, FBXL7,
HLA-J, STIMATE, PHF13, AMY2B, MZB1, CAT, CIDEB, TEK, ARHGAP20, FGL2, SMPDL3A, ALX3, LRRC75B, ANPEP, OR1J4, TMEM200B, MAP2K5, RP11-196G11.1, MLLT6, SLC45A1, CNOT12, OTUD1, NIPAL3, LMBRD1, INSIG2,
PLPP1, AC009133.23, PPP1R26, MAML3, SLC9A8, RBM33, STMN2, CYP21A2, RP11-155G14.5, CTDSP2, HTR5A, PLXNA2, AHNAK2, RBMS1, ARHGEF40, NAB2, GPC5, ACBD5, TCF7L2, RPL17P50, PLAG1, CLSTN1, FOSL2, ZFP36L1, ATP8B2,
IGSF9B, GLYATL2, IGF1R, KAT6A, GLG1, JUNB, FLNC, RP11-441M10.1, EFCAB14, GABBR2, PABPC1P7, FGFR1, PTPRH, ABL1, KCTD9, TOB2, TENT4A, OFD1P5Y, KIAA1614, KISS1R, IL33, GPRASP1, WNT2, BICRAL, NYAP1,
CREBBP, DIO3, AGPAT4, KCTD11, PSMC1P5, ASPRV1, ANO6, RPS18P9, RP11-162P23.2, CBX7, PLIN2, FRMPD4, PAM, KDM7A, NTS, ISM2, B4GALT1, CTSF, SSBP3, CCDC121, RALGAPA2, C22orf23, TMEM248, STOM, MEGF8,
TREM1, CA9, C1R, CPD, F3, MTND2P19, PGF, LPCAT1, OS9, N4BP3, C1QL3, SLC38A4, GPATCH8, APPL2, FNDC3A, SKOR1, GDPD5, PPP1R14C, RSPO1, LRRK2, MMP10, CGB3, RBFOX2, PCOLCE2, RP4-657E11.10,
LCE3D, VAMP4, SLCO3A1, SYNGR3, DHRS9, STS, DLX4, C1orf21, IKZF4, PRRT1, COL16A1, PABPC4, SLAMF9, UBL3, ERRFI1, ZBTB34, R3HDM2, GAA, BCOR, ADAM33, KCNQ3, OPRL1, SEMA3B, CSPG5, RBMS1P1
